Organism: Gallus gallus
Source: Gene Ontology annotations
Aspect: biological process
Evidence codes: IEA electronic annotation

Genes annotated directly (3):
- DLG2 (discs large MAGUK scaffold protein 2): involved in, IEA
- HSPB1 (heat shock protein family B (small) member 1): involved in, IEA
- MAP1A (microtubule associated protein 1A): involved in, IEA

Further genes annotated to more specific terms (1):
NETO1

GO term: anterograde axonal protein transport
The directed movement of proteins along microtubules from the cell body toward the cell periphery in nerve cell axons.
Identifier: GO:0099641
Parent terms: is a anterograde axonal transport; is a axo-dendritic protein transport; is a protein localization to presynapse
Child terms with annotated genes: anterograde axonal transport of neurotransmitter receptor complex (1)
